Organism: Mus musculus
Source: miEAA, miRWalk GO mature

microRNAs (4):
- mmu-miR-15a-5p
- mmu-miR-181b-5p
- mmu-miR-136-5p
- mmu-miR-324-3p

microRNA set: GO0006003 fructose 2 6 bisphosphate metabolic process
